Phenotype: Reticular retinal dystrophy
Species: Homo sapiens
Database: Human Phenotype Ontology gene annotations
Description: A type of of patterned retinal dystrophy that shows a reticular pattern of pigmentation.
Identifier: HP:0007913
Parent terms: is a Pattern dystrophy of the retina

Genes with this phenotype in their diseases (1):
- PRPH2 (peripherin 2): patterned macular dystrophy 1 (OMIM:169150)
